Organism: Homo sapiens
Source: Probes & Drugs

Targets (6):
- PTGDR (prostaglandin D2 receptor): biochemical pActivity 6.28
- PTGER2 (prostaglandin E receptor 2): biochemical pActivity 4.92
- PTGER3 (prostaglandin E receptor 3): biochemical pActivity 7.33
- PTGER4 (prostaglandin E receptor 4): biochemical pActivity 5.2
- PTGFR (prostaglandin F receptor): biochemical pActivity 4.16
- TBXA2R (thromboxane A2 receptor): biochemical pActivity 5.0

Compound: PD180793
